# CEREBROSPINAL FLUID

Organism: Homo sapiens
Source: Enrichr library TISSUES Curated 2025
Set type: genes or proteins expressed in a tissue or cell type
Resource: https://tissues.jensenlab.org/Search

Genes (45):
- APP (amyloid beta precursor protein)
- AFM (afamin)
- ORM2 (orosomucoid 2)
- DAG1 (dystroglycan 1)
- APOE (apolipoprotein E)
- APOD (apolipoprotein D)
- TF (transferrin)
- SERPING1 (serpin family G member 1)
- APOC3 (apolipoprotein C3)
- CST3 (cystatin C)
- CX3CL1 (C-X3-C motif chemokine ligand 1)
- ORM1 (orosomucoid 1)
- NDUFA2 (NADH:ubiquinone oxidoreductase subunit A2)
- IGFBP3 (insulin like growth factor binding protein 3)
- SERPINF1 (serpin family F member 1)
- OGN (osteoglycin)
- SERPINA1 (serpin family A member 1)
- A1BG (alpha-1-B glycoprotein)
- APOH (apolipoprotein H)
- AHSG (alpha 2-HS glycoprotein)
- TTF2 (transcription termination factor 2)
- SPARCL1 (SPARC like 1)
- CP (ceruloplasmin)
- IGF2 (insulin like growth factor 2)
- TNR (tenascin R)
- CLU (clusterin)
- PCSK1N (proprotein convertase subtilisin/kexin type 1 inhibitor)
- LRG1 (leucine rich alpha-2-glycoprotein 1)
- KNG1 (kininogen 1)
- APLP1 (amyloid beta precursor like protein 1)
- DKK3 (dickkopf Wnt signaling pathway inhibitor 3)
- C4A (complement C4A (Chido/Rodgers blood group))
- IGFBP6 (insulin like growth factor binding protein 6)
- BCAN (brevican)
- IGFBP2 (insulin like growth factor binding protein 2)
- CFI (complement factor I)
- CFH (complement factor H)
- TTR (transthyretin)
- CHGA (chromogranin A)
- SERPINA7 (serpin family A member 7)
- SERPINC1 (serpin family C member 1)
- DLC1 (DLC1 Rho GTPase activating protein)
- SEZ6L2 (seizure related 6 homolog like 2)
- HPX (hemopexin)
- PTGDS (prostaglandin D2 synthase)
